positive regulation of necroptotic process
Mus musculus, Gene Ontology annotations

Any process that increases the rate, frequency or extent of a necroptotic process, a necrotic cell death process that results from the activation of endogenous cellular processes, such as signaling involving death domain receptors or Toll-like receptors.

Identifier: GO:0060545
Parent terms: is a regulation of necroptotic process; is a positive regulation of programmed necrotic cell death
Regulates: positively regulates necroptotic process
Aspect: biological process
Evidence codes: IBA biological aspect of ancestor; IDA direct assay; IEA electronic annotation; IMP mutant phenotype; ISO sequence orthology; ISS sequence or structural similarity

Genes annotated directly (6):
- Aifm1 (apoptosis-inducing factor, mitochondrion-associated 1): involved in, IDA PMID:12114629; IDA PMID:21467298
- Casp6 (caspase 6): involved in, ISS; IEA; ISO
- Parp1 (poly (ADP-ribose) polymerase family, member 1): involved in, IDA PMID:12114629; IDA PMID:17116882
- Ripk1 (receptor (TNFRSF)-interacting serine-threonine kinase 1): involved in, ISO; IEA
- Ripk3 (receptor-interacting serine-threonine kinase 3): involved in, IMP PMID:21052097; IMP PMID:22265414; IDA PMID:22423968; IMP PMID:24813849; 6 more
- Zbp1 (Z-DNA binding protein 1): involved in, IBA; IEA; ISO
